Organism: Homo sapiens
Source: ChEA3, ARCHS4 co-expression library
Content: the 300 genes whose expression follows the factor's most closely across public RNA-seq samples

Co-expressed genes (300):
CRISP2, OR7E26P, ANKRD30BP1, OR7E33P, IFNK, OR7E35P, TMCO2, OR7E46P, OR7E109P, OR7E28P, SPACA4, MAGEA4, PAGE5, ANKRD30B, POTEJ, CRADD, CT47B1, CT45A1, RNF148, CXADRP2, MAGEC2, CT45A3, INSYN2A, MAGEA12, ZNF646P1,
MAGEA3, EFCAB13, MAGEA11, CT45A6, POTEE, DNM1P17, MAGEA2B, OR7E55P, ATP5F1AP8, TSPY3, ENTHD1, BCRP2, GAGE12H, SYTL5, TSPY4, OR7E18P, MAGEA6, FMR1NB, TSPY1, RBMY1F, HEBP1, TSPY8, OR4C15, PAOX, TSPY9,
CT45A5, MTCYBP9, CAPZA3, AJUBA, PAGE2, IGLV2-8, GOLGA6L1, IGHE, BAGE2, CTAG1A, TSPY10, DDX11L5, ART2P, SERPINE2, CTAG1B, ZC3H8, OR4A17P, CT45A7, RBMY1D, TSPY2, BUB1B, SLC2AXP1, MYH13, TSACC, IL13RA2,
AHCYL1, HORMAD1, FTLP16, MAGEA2, FLYWCH1P1, SAGE1, FTSJ3, DEFB119, RPS3AP2, USP17L10, PASD1, OTUB1, XAGE1A, ATXN3L, DNAJB3P, COL9A3, OR4K7P, RBMY1J, NOC2L, SSX2, SLC26A2, NOL6, NXF2, XAGE1B, SEBOX,
IGLC2, TENT5D, CSAG1, VENTXP3, DNM1P46, TMEM31, MAGEA1, MAGEB6B, SSX3, FAM236A, TGFA, UQCRC2P1, RASSF8, OR7E158P, PYGB, DDX18P1, TUBA3E, DNAAF3, GALNT2, SMC1B, SIRPB3P, EML5, TRPC6P1, PRKCSH, FBXO36P1,
HAND2, GAGE2A, CSPG4, SAGE2P, OR10Z1, HEATR1, WDR3, CBLL2, OR10H3, UBAP2L, WWTR1, NPBWR2, CT45A10, PKM, OR4K6P, SSUH2, KRTAP24-1, PDCD11, INTS4P2, AGAP4, IFT70A, TARDBPP1, IGHVII-44-2, PPFIBP1, DMRTA1,
OR10J4, OR7E59P, INTS1, TRHR, USP41P, MROH3P, DUXAP9, YKT6, EIF3C, VCX2, RBMY2EP, SLC18A1, SUCLA2P2, PDE1C, KRT8P35, PAGE2B, TOMM20, HDGF, GAGE12J, RBMY3AP, MS4A5, AMELX, IQGAP3, MARCHF11, GARIN3,
RPL7P40, IRAK1, NAA11, RGS5, OR5K3, DKC1, PRKDC, DHRS2, TSSK4, SOX10, ENO1, PLOD3, SSX2B, GCN1, MELTF, PRPF19, LAMB1, NALF1, USP19, ST3GAL4, LOXL3, DAZ4, PHF2P2, CSAG2, TTLL13,
ITGA1, OR3A5P, CTAG2, FAF1, ESPNP, GANAB, DAZ3, DBH, INCENP, SSRP1, MED6P1, EIF4A1, ANLN, CSAG3, OR7C2, SLC6A2, STOML3, LTBP3, TUT1, H1-7, OR8A2P, DGAT2L7P, TOMM70, ZNF90P2, MAGEA10,
RBMY1A1, MBD3L1, NAMPTP2, APOOP2, AMOTL1, EPHA2, IMPDH2, SNAPC4, LAMC1, MTAP, WDR26, PHOX2A, PHB2, SUPT16H, IPO7, OAF, URB1, NXF3, MTND5P18, SMUG1, GAGE1, SMIM23, TPTE, SYDE1, CHD4,
USP24P1, ZNF541, OR2S1P, NCAPGP2, MTND2P38, GXYLT1P2, CCDC144NL, FKBP10, ZNF804B, CEP295NL, MOCOS, LGALS3BP, CDC6, SF3B3, SPACA1, BPNT2, PRSS41, OR6S1, KRTAP13-3, RBMY1E, ZNF123P, MYBBP1A, IPO4, FARSA, MYH16,
ART2BP, LMNA, MAGEC1, UGGT1, LRRC59, RACGAP1, TRAF7, ITGA3, RBMY2QP, APH1A, DDOST, VCX3A, IGHVIII-47-1, MIA, GDF6, GOLGA6A, CYCSP32, RET, DCBLD2, OR1A2, KIRREL1, RARS1, EDRF1, DUXAP8, PRRT4

Transcription factor: FOXR2 (forkhead box R2)
